# ventricular cardiac muscle tissue morphogenesis

Organism: Mus musculus
Source: Gene Ontology annotations
Aspect: biological process
Evidence codes: IBA biological aspect of ancestor; IEA electronic annotation; IGI genetic interaction; IMP mutant phenotype; ISO sequence orthology; TAS traceable author statement

The process in which the anatomical structures of cardiac ventricle muscle is generated and organized.

Genes annotated directly (21):
- Isl1 (ISL1 transcription factor, LIM/homeodomain): involved in, IGI with Ctnnb1 PMID:17519333
- Ptcd2 (pentatricopeptide repeat domain 2): acts upstream of or within, IMP PMID:18729827
- Tgfbr3 (transforming growth factor, beta receptor III): involved in, IMP PMID:12773577
- Tnni1 (troponin I, skeletal, slow 1): acts upstream of or within, IMP PMID:9915769
- Foxc2 (forkhead box C2): acts upstream of or within, IGI with Foxc1 PMID:16839542
- Hand1 (heart and neural crest derivatives expressed 1): acts upstream of or within, IMP PMID:9500551 | involved in, IEA; ISO
- Rxra (retinoid X receptor alpha): acts upstream of or within, IMP PMID:9428411
- Bmp10 (bone morphogenetic protein 10): involved in, IMP PMID:15073151; IMP PMID:17336907
- Foxc1 (forkhead box C1): acts upstream of or within, IGI with Foxc2 PMID:16839542
- Fgfr2 (fibroblast growth factor receptor 2): acts upstream of or within, IMP PMID:16687131
- Tnnt2 (troponin T2, cardiac): acts upstream of or within, IMP PMID:16326803 | involved in, ISO
- Prox1 (prospero homeobox 1): involved in, IMP PMID:19091769
- Tpm1 (tropomyosin 1, alpha): involved in, IMP PMID:17556658; ISO
- Mybpc3 (myosin binding protein C, cardiac): involved in, IBA; ISO
- Epor (erythropoietin receptor): involved in, TAS PMID:20299672
- Col11a1 (collagen, type XI, alpha 1): acts upstream of or within, IMP PMID:17029294
- Epo (erythropoietin): involved in, TAS PMID:20299672
- Fkbp1a (FK506 binding protein 1a): involved in, IMP PMID:9461216
- Tgfb1 (transforming growth factor, beta 1): involved in, IMP PMID:8009224
- Smad7 (SMAD family member 7): involved in, IMP PMID:18952608
- Ly6e (lymphocyte antigen 6 family member E): acts upstream of or within, IMP PMID:11784869

Genes annotated directly: involved in, IEA; ISO (7):
Pkp2 Myl2 Tnnc1 Myh6 Myh7 Tnni3 Myl3

Further genes annotated to more specific terms (29):
- Bcl2l13 (BCL2 like 13)
- Bmpr1a (bone morphogenetic protein receptor, type 1A)
- Ccm2l (cerebral cavernous malformation 2-like)
- Chd7 (chromodomain helicase DNA binding protein 7)
- Ctnnb1 (catenin beta 1)
- Dll4 (delta like canonical Notch ligand 4)
- Dsp (desmoplakin)
- Ednra (endothelin receptor type A)
- Eng (endoglin)
- Foxh1 (forkhead box H1)
- Heg1 (heart development protein with EGF-like domains 1)
- Hey1 (hairy/enhancer-of-split related with YRPW motif 1)
- Hey2 (hairy/enhancer-of-split related with YRPW motif 2)
- Klk1b1 (kallikrein 1-related peptidase b1)
- Lrp2 (low density lipoprotein receptor-related protein 2)
- Med1 (mediator complex subunit 1)
- Naglu (alpha-N-acetylglucosaminidase (Sanfilippo disease IIIB))
- Nkx2-5 (NK2 homeobox 5)
- Nog (noggin)
- Notch1 (notch 1)
- Nrg1 (neuregulin 1)
- Pou4f1 (POU domain, class 4, transcription factor 1)
- Rbpj (recombination signal binding protein for immunoglobulin kappa J region)
- Ryr2 (ryanodine receptor 2, cardiac)
- Smad4 (SMAD family member 4)
- Tgfb2 (transforming growth factor, beta 2)
- Tgfbr1 (transforming growth factor, beta receptor I)
- Ube4b (ubiquitination factor E4B)
- Zfpm2 (zinc finger protein, multitype 2)

Identifier: GO:0055010
Synonyms: cardiac ventricle muscle morphogenesis; ventricular heart muscle morphogenesis
Parent terms: is a cardiac muscle tissue morphogenesis; part of cardiac ventricle morphogenesis; part of ventricular cardiac muscle tissue development
Child terms with annotated genes: left ventricular cardiac muscle tissue morphogenesis (6); right ventricular cardiac muscle tissue morphogenesis (3); ventricular trabecula myocardium morphogenesis (17); ventricular compact myocardium morphogenesis (9)
